Organism: Homo sapiens
Source: Probes & Drugs

Targets (4):
- BLK (BLK proto-oncogene, Src family tyrosine kinase): biochemical pActivity 5.5
- BMX (BMX non-receptor tyrosine kinase): biochemical pActivity 6.76
- BTK (Bruton tyrosine kinase): covalent; biochemical pActivity 6.78; cellular pActivity 7.31
- TEC (tec protein tyrosine kinase): biochemical pActivity 6.52

Compound: PD234752
